Endocardial Cell Heart CL:0002350
Mus musculus, Enrichr library Tabula Muris

Set type: marker genes of a cell type
Resource: https://tabula-muris.ds.czbiohub.org/

Genes (87):
Ctsh, Nos3, Slc45a3, Fabp5, Igfbp5, Aplp2, Sost, Ackr5, Ocln, Tm4sf1, Nr2f2, Emcn, Plvap, Ptgs1, Gpm6a, Smoc1, Eng, Bmx, Dsg2, Ecscr, Ptpn14, Atp1b3, Cish, Fev, A2m,
Mal, Fam174b, Ptx4, Cbfa2t3, Icam2, Pkhd1l1, Ednrb, Egfl7, Prokr2, Tmem108, Foxc2, Tspan6, Dpp4, Npr3, Gata2, Tnfsf10, Ece1, Irf6, Enpp6, Sema3a, Rab27a, Megf6, Stab1, Bace2, Cdh11,
Prr15, Thsd4, Col23a1, Mall, Ahsg, Comp, Tmem158, Mmrn2, Bex4, Cd93, Wipf3, Kank1, Igf2, Atp2b4, Sncaip, Colec11, Vwf, Pecam1, Clu, Rps6ka2, Pgm5, Cpe, Hmcn1, Plagl1, Spint2,
Tmem100, Foxc1, Dennd5b, Sall1, Amigo2, Acer2, Cgnl1, Klhl4, Zbtb39, Entpd1, Unc13b, Cytl1
